Term: male reproductive system (part 2 of 2)
Species: Homo sapiens
Database: TISSUES (Jensen lab), knowledge channel; confidence from 1 to 5
Description: The internal and external reproductive organs in the male.
Identifier: BTO:0000082
Parent terms: is a reproductive system
Child terms with annotated genes: male reproductive gland (4122); semen (38); internal male genital organ (4151); external male genital organ (50)
Aspect: BrendaTissueOBO

Genes annotated directly: confidence 4, UniProtKB-RC, continued:
MYOM3, MYOZ3, MYRIP, MYT1L, NAA38, NAA60, NACA, NACA2, NAE1, NAGLU, NAIP, NANOGNB, NANOGP1, NANOS1, NANOS2, NAPA, NAPB, NASP, NAT10, NAXD, NBEA, NBL1, NBN, NBPF11, NBPF3,
NBPF4, NBR1, NCAM1, NCAM2, NCAPG2, NCBP1, NCEH1, NCOA1, NCOA2, NCOA6, NCOA7, NCSTN, NDE1, NDN, NDRG3, NDUFAF3, NECAP2, NEDD1, NEDD4, NEDD4L, NEFH, NEGR1, NEIL1, NEIL2, NEK10,
NEK2, NEK5, NEK8, NELFA, NELFE, NEMP2, NEU3, NEURL4, NFATC4, NFIB, NFIX, NFRKB, NFS1, NFX1, NFXL1, NFYA, NGRN, NHERF2, NHLRC3, NHS, NIBAN2, NICN1, NID1, NINL, NIPBL,
NISCH, NIT2, NKAP, NKIRAS2, NKX3-1, NLRC4, NLRP4, NMBR, NME5, NME9, NMUR1, NOG, NOMO2, NOP53, NOS1, NOSTRIN, NOTO, NOX5, NOXO1, NOXRED1, NPAT, NPC2, NPEPL1, NPFF, NPHP4,
NPL, NPM1, NPNT, NPPA, NPY1R, NR2C1, NR2C2, NR4A2, NR6A1, NRBP2, NRDC, NSMCE3, NSRP1, NSUN3, NSUN4, NSUN7, NT5C1B, NT5C3A, NT5C3B, NT5DC1, NTF4, NTMT1, NTN1, NTRK1, NUB1,
NUBPL, NUDCD2, NUDT16L1, NUF2, NUMB, NUP107, NUP153, NUP155, NUP160, NUP210, NUP210L, NUP214, NUP35, NUP42, NUP43, NUP58, NUP62, NUP85, NUP98, NUS1, NUTM1, NXF2, NXF2B, NXF3, NXN,
NXT2, OBI1, ODAD1, ODAD2, ODAD3, ODAPH, ODC1, ODF1, ODF2, ODF2L, OGFRL1, OGN, OLA1, OLFML2B, OOSP2, OPA3, OPALIN, OPTN, OR10A3, OR10A4, OR10AD1, OR10C1, OR10J1, OR10J5, OR10S1,
OR13A1, OR13C5, OR1C1, OR1E1, OR1J2, OR1J4, OR1K1, OR1Q1, OR2A5, OR2AG1, OR2AT4, OR2L2, OR2L3, OR2M3, OR2M4, OR2T2, OR2Z1, OR4C13, OR4D1, OR4D5, OR4F6, OR4K1, OR4M1, OR4M2, OR51E1,
OR51E2, OR51G1, OR51S1, OR52D1, OR52E8, OR52H1, OR52I2, OR52K1, OR52N5, OR56A4, OR5A1, OR5A2, OR5B2, OR5C1, OR5H1, OR5H14, OR5K1, OR5L2, OR6B1, OR6F1, OR6K2, OR6Q1, OR6V1, OR6X1, OR7A10,
OR7A5, OR7C1, OR7D4, OR8B8, OR8D2, OR9A2, OR9A4, OR9K2, ORAI1, ORC3, ORC6, ORMDL2, ORMDL3, OSBP2, OSCP1, OSER1, OSGIN2, OSTM1, OTOA, OTOG, OTUD4, OTUD6A, OTUD7B, OTULIN, OVGP1,
OXCT2, P14, P2RX2, P2RY12, P2RY14, P3H1, P4HA3, PAAF1, PABPC3, PABPC5, PACRG, PACSIN2, PAEP, PAFAH1B2, PAFAH2, PAIP2, PAK1IP1, PALB2, PALD1, PALS2, PAN2, PANK2, PAOX, PAPLN, PAPOLA,
PAPOLB, PAQR3, PAQR7, PARD3, PARG, PARN, PARP11, PARP12, PARPBP, PARVG, PASD1, PASK, PAXBP1, PAXIP1, PBK, PBX4, PCBP2, PCDH20, PCDHA8, PCDHB13, PCDHB7, PCDHB8, PCDHGA11, PCF11, PCGF5,
PCGF6, PCID2, PCIF1, PCM1, PCMT1, PCNP, PCNX4, PCP2, PCSK4, PCYT2, PDCD6IP, PDE11A, PDE1B, PDE3A, PDE4D, PDE5A, PDE8A, PDE8B, PDE9A, PDGFB, PDGFC, PDGFD, PDGFRA, PDHA2, PDIK1L,
PDILT, PDK2, PDK3, PDP1, PDP2, PDPR, PDSS2, PDXDC1, PDXK, PDZD8, PDZRN3, PEF1, PEG10, PELI1, PELI2, PELO, PELP1, PEMT, PEX11G, PEX12, PEX19, PEX5, PFDN2, PFDN4, PFKFB3,
PFKFB4, PFKP, PFN1, PFN4, PGAP1, PGAP2, PGAP4, PGK1, PGK2, PGLYRP2, PGM3, PGRMC2, PHACTR4, PHB1, PHC2, PHC3, PHETA1, PHF13, PHF19, PHF7, PHLDB2, PHLDB3, PHTF2, PIAS2, PIDD1,
PIF1, PIGB, PIGF, PIGL, PIGN, PIGO, PIGP, PIGT, PIH1D2, PIK3C2G, PIK3C3, PILRB, PIM2, PIN4, PIP, PIP4K2C, PIP4P1, PIP5K1B, PITPNA, PITPNB, PITRM1, PIWIL1, PIWIL2, PIWIL4, PKD1L1,
PKD1L2, PKD2L1, PKD2L2, PKDREJ, PKMYT1, PLA1A, PLA2G2A, PLA2G6, PLAA, PLAAT2, PLAAT3, PLAAT4, PLAAT5, PLAC9, PLAGL2, PLAT, PLBD2, PLCB1, PLCB2, PLCG1, PLCH1, PLCL2, PLD1, PLEKHA1, PLEKHB2,
PLEKHG4, PLEKHH3, PLEKHM2, PLEKHM3, PLEKHN1, PLK4, PLPP1, PLPP5, PLPP6, PLS1, PLSCR2, PLSCR4, PLXDC1, PLXNA4, PLXNC1, PM20D2, PMFBP1, PMP2, PNLDC1, PNMA1, PNMA3, PNMT, PNPLA6, PNPLA8, PNRC2,
POC1A, POC1B, POC5, PODN, POFUT2, POFUT4, POGLUT3, POGZ, POLB, POLG, POLK, POLL, POLR1A, POLR1B, POLR1G, POLR2A, POM121, POMT1, POMT2, PON2, POPDC1, POTED, POTEE, POU2F3, POU4F2,
POU5F2, PP2D1, PPEF1, PPFIBP2, PPIB, PPIL6, PPIP5K1, PPM1A, PPM1E, PPM1J, PPM1K, PPM1M, PPM1N, PPP1CB, PPP1R12A, PPP1R12C, PPP1R13L, PPP1R2, PPP1R35, PPP1R36, PPP1R3F, PPP1R42, PPP2R1B, PPP2R2C, PPP2R2D,
PPP2R5A, PPP2R5C, PPP2R5E, PPP3CB, PPP3CC, PPP3R1, PPP3R2, PPP6R1, PPP6R2, PPP6R3, PPT1, PRAC1, PRAME, PRAP1, PRDM4, PRDM9, PRDX6, PRELID2, PREPL, PRKAA1, PRKACA, PRKACB, PRKACG, PRKAG1, PRKAR1A,
PRKAR1B, PRKAR2A, PRKAR2B, PRKCH, PRKCI, PRKD1, PRKD3, PRKG1, PRKN, PRKRA, PRL, PRLR, PRM1, PRM2, PRMT2IP, PRMT5, PRND, PRNP, PRNT, PROCA1, PROK1, PROK2, PROKR1, PROKR2, PRORP,
PRPF38B, PRPF40B, PRPF6, PRPF8, PRPS1L1, PRPS2, PRR7, PRRC1, PRRC2C, PRRT2, PRSS1, PRSS12, PRSS37, PRSS38, PRSS50, PRSS54, PRSS57, PRSS58, PRSS8, PRUNE1, PSAPL1, PSD3, PSEN2, PSG3, PSIP1,
PSMA1, PSMA3, PSMA5, PSMA6, PSMA8, PSMC1, PSMD1, PSMD12, PSMD14, PSMD2, PSMD5, PSMD6, PSMD8, PSTPIP2, PTBP3, PTCHD3, PTGDS, PTGES3, PTGR3, PTK2B, PTK7, PTMA, PTN, PTP4A1, PTP4A2,
PTPA, PTPDC1, PTPN12, PTPN2, PTPN3, PTPRG, PTPRK, PTRH2, PTTG1, PTX3, PUDP, PUF60, PUS1, PUS10, PUS7L, PWWP3B, PXDNL, PXN, PXT1, PXYLP1, Q02387_HUMAN, Q96MC4_HUMAN, QSOX2, QTGAL, QTRT2,
R3HDM2, RAB11FIP3, RAB11FIP4, RAB11FIP5, RAB18, RAB27B, RAB28, RAB2B, RAB33B, RAB37, RAB3GAP1, RAB3GAP2, RAB40C, RAB5B, RAB5C, RAB6A, RABEP1, RABGEF1, RABIF, RABL3, RAD1, RAD17, RAD21, RAD23A, RAD23B,
RAD50, RAD51, RAD52, RAD54L, RAD9A, RAD9B, RADIL, RAE1, RAG1, RAG2, RAI1, RAI14, RALGAPB, RALGPS2, RALY, RAN, RANBP17, RANBP3, RANBP3L, RANBP9, RANGRF, RAP1B, RAP2C, RAPGEF1, RAPGEF4,
RARRES2, RARS2, RASA1, RASA3, RASD1, RASGEF1C, RASGRP1, RASL12, RASSF6, RASSF8, RB1, RBAK, RBBP5, RBBP8, RBL1, RBL2, RBM10, RBM14-RBM4, RBM15, RBM17, RBM19, RBM25, RBM26, RBM28, RBM33,
RBM34, RBM4, RBM44, RBM46, RBM48, RBM5, RBM7, RBMX, RBMXL2, RBMXL3, RBMY1A1, RBMY1D, RBMY1F, RBMY1J, RBPJ, RBPMS2, RBSN, RBX1, RC3H1, RCAN3, RCBTB1, RCBTB2, RCC1, RCC1L, RCOR3,
RDH11, REC114, RECQL5, REEP1, REEP6, REG3G, REP15, REST, RET, RETREG2, RETSAT, REV1, REV3L, REXO4, RFC1, RFC4, RFESD, RFFL, RFPL4B, RFWD3, RFX1, RFX2, RFX3, RFX4, RFX5,
RFX6, RFX7, RFXAP, RGL2, RGL4, RGMA, RGPD1, RGPD2, RGPD5, RGPD6, RGS11, RGS19, RGS22, RGS3, RGS7, RGSL1, RHBDD1, RHBDL2, RHEB, RHEBL1, RHOBTB1, RHOT1, RHOXF1, RHOXF2, RHPN2,
RIC1, RIC8B, RIF1, RIGI, RILP, RIMKLB, RINT1, RIPOR1, RIPPLY3, RLIG1, RLN1, RLN2, RMDN2, RMI1, RMI2, RMND1, RMP64, RNASE1, RNASE11, RNASE9, RNASEH2B, RNASEK, RNF113B, RNF114, RNF123,
RNF125, RNF133, RNF138, RNF14, RNF144B, RNF145, RNF146, RNF148, RNF168, RNF17, RNF182, RNF185, RNF19A, RNF212, RNF217, RNF32, RNF38, RNF4, RNF44, RNF6, RNFT1, RNFT2, RNH1, RNPC3, RO60,
ROMO1, ROPN1, ROPN1B, ROPN1L, RORA, RPAP1, RPGRIP1L, RPL10L, RPL13A, RPL15, RPL17, RPL21, RPL22L1, RPL26, RPL3, RPL31, RPL35, RPL36A, RPL37A, RPL41, RPLP2, RPP38, RPS10, RPS11, RPS12,
RPS17, RPS20, RPS23, RPS26, RPS28, RPS3, RPS6, RPS6KA1, RPS6KC1, RPS6KL1, RPTOR, RRP1, RRP15, RRP1B, RSBN1, RSPH1, RSPH6A, RSPH9, RSPO2, RSRC1, RTCB, RTEL1, RTKN2, RTN4, RTTN,
RUFY3, RUNDC3A, RUSF1, RUVBL2, RXFP4, S100A4, S100Z, S1PR3, SACK1H, SACM1L, SAMD9, SAP130, SARNP, SARS1, SASH3, SATL1, SAXO1, SAXO4, SAXO6, SAYSD1, SBNO2, SCAF11, SCAF4, SCAF8, SCAND3,
SCAPER, SCARB1, SCARF1, SCEL, SCML2, SCML4, SCNN1B, SCNN1D, SCUBE3, SCYL1, SCYL3, SDC2, SDCCAG8, SDF2L1, SDF4, SDK2, SEC13, SEC14L1, SEC16A, SEC16B, SEC23A, SEC31A, SEC31B, SEC61A2, SEC63,
SECISBP2, SECISBP2L, SEL1L2, SEL1L3, SELENBP1, SELENOW, SEMA3C, SEMA3D, SEMG1, SEMG2, SENP1, SENP5, SENP6, SEPSECS, SEPTIN10, SEPTIN11, SEPTIN12, SEPTIN14, SEPTIN2, SEPTIN4, SEPTIN6, SERAC1, SERBP1, SERHL2, SERINC1,
SERP1, SERPINA5, SERPINB5, SERPINB6, SERPINB9, SERPINE2, SERPING1, SERPINH1, SESN2, SET, SETD2, SETD3, SETD4, SETD9, SETDB2, SETX, SF3B2, SF3B3, SFI1, SFMBT1, SFRP4, SFXN1, SGCE, SGMS1, SGMS2,
SGO2, SGPL1, SGSH, SGSM2, SH2D3C, SH2D4A, SH2D6, SH3D19, SH3RF2, SH3YL1, SHARPIN, SHB, SHBG, SHC4, SHCBP1, SHISA2, SHISA3, SHISAL2A, SHMT1, SHOC2, SHPK, SHTN1, SIAE, SIAH1, SIGLECL1,
SIK1, SIK3, SIKE1, SIMC1, SIN3A, SIPA1L2, SIRAL2, SIRPD, SIRT1, SIRT2, SIRT3, SIRT4, SIRT5, SIRT7, SKA3, SKAP2, SLA2, SLAMF1, SLC10A1, SLC10A6, SLC10A7, SLC12A4, SLC12A6, SLC12A7, SLC14A2,
SLC16A1, SLC16A10, SLC16A7, SLC16A9, SLC19A1, SLC19A2, SLC1A6, SLC22A14, SLC22A16, SLC24A4, SLC25A1, SLC25A2, SLC25A24, SLC25A27, SLC25A3, SLC25A30, SLC25A31, SLC25A32, SLC25A33, SLC25A35, SLC25A36, SLC25A39, SLC25A45, SLC26A2, SLC26A9,
SLC27A3, SLC2A14, SLC2A4RG, SLC2A5, SLC2A8, SLC30A3, SLC30A4, SLC30A9, SLC31A1, SLC35A5, SLC35F2, SLC35G3, SLC36A1, SLC36A2, SLC36A3, SLC38A12, SLC38A9, SLC39A10, SLC39A13, SLC39A2, SLC40A1, SLC41A1, SLC41A2, SLC41A3, SLC44A2,
SLC44A5, SLC45A3, SLC45A4, SLC46A2, SLC46A3, SLC4A10, SLC4A3, SLC4A4, SLC4A9, SLC60A2, SLC61A1, SLC66A2, SLC66A3, SLC6A16, SLC6A2, SLC6A8, SLC7A7, SLC8A2, SLC9B1, SLC9B2, SLC9C1, SLC9C2, SLCO2A1, SLCO3A1, SLCO6A1,
SLF1, SLF2, SLFNL1, SLIRP, SLIT3, SLK, SLTM, SMAD3, SMAP1, SMARCA5, SMARCAD1, SMARCAL1, SMARCC1, SMARCE1, SMC1B, SMC4, SMC6, SMCHD1, SMCO3, SMCP, SMG5, SMG6, SMG7, SMG8, SMIM12,
SMIM14, SMIM20, SMN1, SMN2, SMNDC1, SMOC2, SMPD1, SMPD4, SMURF1, SMYD2, SMYD3, SNAI1, SNAP23, SNAP91, SNCAIP, SNIP1, SNN, SNRNP27, SNRNP48, SNRNP70, SNTA1, SNW1, SNX1, SNX10, SNX11,
SNX14, SNX17, SNX31, SOCS5, SOD2, SOFU1, SOHLH1, SOHLH2, SOS1, SOSTDC1, SOX12, SOX30, SOX5, SOX6, SOX9, SP1, SP8, SPA17, SPACA1, SPACA3, SPACA4, SPACA5B, SPACA7, SPACA9, SPACDR,
SPAG1, SPAG11A, SPAG11B, SPAG16, SPAG17, SPAG5, SPAG6, SPAG8, SPAG9, SPAM1, SPANXA2, SPANXB1, SPANXC, SPANXD, SPATA16, SPATA17, SPATA18, SPATA19, SPATA2, SPATA20, SPATA21, SPATA22, SPATA31A3, SPATA31A7, SPATA31B1P,
SPATA31D1, SPATA31E1, SPATA31F1, SPATA31H1, SPATA32, SPATA33, SPATA4, SPATA6, SPATA7, SPATA9, SPATC1, SPATS2, SPC25, SPCS2, SPDEF, SPDYE1, SPDYE2, SPDYE3, SPECC1, SPEF1, SPEF2, SPEM2, SPG11, SPHK1, SPHK2,
SPINK2, SPINK6, SPINT3, SPINT4, SPIRE1, SPMAP2, SPMIP4, SPMIP6, SPMIP8, SPMIP9, SPO11, SPOCD1, SPOCK1, SPOUT1, SPPL2C, SPPL3, SPRTN, SPSB3, SPZ1, SRCAP, SREK1, SRP14, SRP19, SRPK3, SRPX,
SRRM1, SRRM2, SRRT, SRSF1, SRSF12, SRSF2, SRSF5, SRSF7, SS18L1, SSMEM1, SSNA1, SSPN, SSR2, SSR3, SSUH2, SSX2B, SSX2IP, SSX3, ST13, ST14, ST7, ST7L, ST8SIA6, STAG3, STAM2,
STARD5, STARD9, STAT1, STAT4, STEAP2, STIP1, STK10, STK25, STK31, STK33, STK36, STK39, STK40, STKLD1, STMN1, STOML1, STOX1, STPG1, STRA6, STRBP, STRN4, STX2, STX4, STXBP3, SUB1,
SUCLA2, SUCLG2, SUCO, SUFU, SUGP1, SUGP2, SULF1, SULT4A1, SUMF1, SUMF2, SUMO2, SUN1, SUN3, SUN5, SUPT16H, SUPT20H, SUPT3H, SUPT4H1, SUPT6H, SUPV3L1, SUSD2, SUSD3, SUV39H2, SV2B, SYCE1,
SYCE2, SYCE3, SYCP1, SYCP2, SYCP2L, SYCP3, SYNE1, SYNE2, SYNJ2, SYPL1, SYPL2, SYT16, SYT8, SYTL2, SZT2, TAB2, TAC1, TACC1, TACC2, TADA2A, TADA3, TAF11, TAF15, TAF1L, TAF5,
TAF6L, TAF7L, TAF8, TAF9, TAGLN2, TAOK2, TAPT1, TARDBP, TARM1, TARS1, TASOR, TASOR2, TAX1BP1, TBATA, TBC1D10B, TBC1D13, TBC1D14, TBC1D15, TBC1D22A, TBC1D26, TBC1D3, TBC1D32, TBC1D3B, TBC1D3F, TBC1D3G,
TBC1D4, TBC1D5, TBC1D7, TBCD, TBCE, TBK1, TBPL1, TBX1, TBX21, TC2N, TCAP, TCP1, TCP10L, TCP10L2, TCP10L3, TCP11, TCTN1, TCTN3, TDRD1, TDRD10, TDRD12, TDRD3, TDRD5, TDRD6, TDRD7,
TDRD9, TDRP, TEAD2, TECPR1, TECR, TEDDM1, TEKT1, TEKT2, TEKT3, TEKT4, TEKT5, TEKTL1, TELO2, TENT4B, TERB1, TES, TESK2, TESMIN, TEX10, TEX101, TEX11, TEX12, TEX13A, TEX14, TEX15,
TEX19, TEX28, TEX28P1, TEX28P2, TEX35, TEX38, TFAP2A, TFDP2, TFG, TFIP11, TGFB1I1, TGFB3, TGFBR1, TGIF2LX, TGIF2LY, TGM3, TGM4, TGM5, TGOLN2, THAP12, THAP6, THAP8, THBS1, THBS2, THEMIS2,
THOC2, THOC6, THOC7, THOP1, THPO, THRA, THRB, THUMPD3, TIAM2, TICAM1, TIGD4, TIMM17A, TIMM23, TIMM8B, TIPARP, TJAP1, TJP2, TJP3, TK2, TKTL1, TKTL2, TLCD3B, TLCD5, TLE3, TLE4,
TLE5, TLK1, TLK2, TLL1, TLR2, TLR3, TLR5, TLR7, TM2D1, TM2D2, TM4SF19, TMBIM6, TMC1, TMC2, TMC5, TMCO5A, TMED5, TMEM106A, TMEM107, TMEM11, TMEM117, TMEM126A, TMEM127, TMEM132B, TMEM132C,
TMEM135, TMEM156, TMEM161B, TMEM163, TMEM167A, TMEM167B, TMEM168, TMEM18, TMEM182, TMEM185A, TMEM200B, TMEM209, TMEM217, TMEM220, TMEM234, TMEM239, TMEM245, TMEM25, TMEM254, TMEM266, TMEM31, TMEM42, TMEM63B, TMEM63C, TMEM64,
TMEM67, TMEM68, TMEM71, TMEM78, TMEM97, TMOD3, TMPPE, TMPRSS12, TMPRSS2, TMTC1, TNFAIP3, TNFRSF10D, TNFRSF6B, TNFRSF8, TNFSF4, TNKS, TNKS2, TNP1, TNRC6B, TNS2, TOB1, TOLLIP, TOM1L2, TOMM40, TOMM6,
TOP1MT, TOP3A, TOPAZ1, TOPBP1, TP53BP2, TP53I11, TP53INP2, TP53TG3, TP53TG3B, TP53TG3C, TP53TG5, TP63, TP73, TPCN2, TPGS2, TPK1, TPM4, TPP2, TPRKB, TPRX1, TPTE, TPTE2, TPX2, TRA2A, TRAF5,
TRAF6, TRAPPC11, TRAPPC2, TRAPPC8, TREX1, TRIM11, TRIM14, TRIM17, TRIM22, TRIM24, TRIM34, TRIM36, TRIM37, TRIM42, TRIM45, TRIM49, TRIM49C, TRIM6, TRIM60, TRIM61, TRIM69, TRIML1, TRIML2, TRMT10A, TRMT10C,
TRMT112, TRMT1L, TRMT44, TRMT61A, TRPC4AP, TRPC6, TRPM4, TRPM8, TRPS1, TRPV1, TRUB1, TRUB2, TSACC, TSC1, TSC22D1, TSC22D3, TSEN15, TSGA10, TSHZ2, TSHZ3, TSLP, TSNAX, TSPAN1, TSPAN31, TSPAN5,
TSPY1, TSPYL1, TSPYL2, TSPYL4, TSPYL5, TSPYL6, TSSK1B, TSSK2, TSSK3, TSSK4, TTBK1, TTBK2, TTC17, TTC21A, TTC21B, TTC23L, TTC28, TTC3, TTC7A, TTC8, TTI1, TTI2, TTK, TTLL1, TTLL10,
TTLL2, TTLL3, TTLL4, TTLL5, TTLL7, TTLL9, TUBA3C, TUBA3D, TUBA3E, TUBE1, TUBG1, TUBGCP3, TUBGCP5, TULP2, TUT1, TVP23C, TWF1, TWF2, TWSG1, TXNDC16, TXNDC2, TXNDC9, TXNRD1, TXNRD2, TYRO3,
TYW1, TYW3, UAP1, UBA2, UBAP1, UBAP2, UBE2D2, UBE2D3, UBE2E2, UBE2G1, UBE2L3, UBE2NL, UBE2R2, UBE2S, UBE3A, UBE3B, UBE3D, UBE4B, UBL3, UBL4B, UBN2, UBR2, UBR3, UBR7, UBTF,
UBXN11, UBXN7, UEVLD, UFL1, UFSP1, UGCG, UGGT2, UGT2B17, UGT3A1, UGT8, UHMK1, UHRF2, UIMC1, ULBP1, ULBP3, ULK2, ULK3, ULK4, UMODL1, UNC119, UNC45A, UNC50, UNC5B, UNC80, UNK,
UPF2, URI1, USF1, USO1, USP1, USP12, USP13, USP16, USP19, USP2, USP21, USP26, USP32, USP34, USP36, USP37, USP38, USP40, USP43, USP44, USP46, USP47, USP6NL, USP7, USP8,
USP9X, USP9Y, USPL1, UTP15, UTP6, VAMP2, VANGL1, VARS1, VARS2, VASH2, VCL, VCPIP1, VCPKMT, VDR, VEZT, VIM, VIP, VIPR1, VIRMA, VPREB3, VPS13A, VPS35, VPS35L, VPS37A, VPS39,
VPS41, VPS4B, VPS50, VPS51, VPS54, VPS8, VRK2, VRK3, VSIG1, VSIG10, VSNL1, VTCN1, VWA1, VWA5B1, WAC, WARS1, WASF1, WASF2, WASHC3, WASHC4, WBP2NL, WBP4, WDR13, WDR24, WDR26,
WDR35, WDR41, WDR44, WDR45, WDR45B, WDR47, WDR48, WDR6, WDR62, WDR74, WDR75, WDR83OS, WDR93, WDSUB1, WEE1, WFDC1, WFDC11, WFDC2, WHRN, WIPF2, WIPI1, WIPI2, WNT1, WNT2, WNT7B,
WSCD2, WT1, WWP1, WWP2, XAF1, XIRP2, XK, XKR3, XKR9, XPA, XPC, XPNPEP3, XPO1, XPO5, XPO6, XPO7, XPR1, XRCC2, XRN1, XRN2, XRRA1, XYLB, YOD1, YPEL1, YQ013_HUMAN,
YTHDF1, YTHDF2, YWHAZ, YY1, ZBBX, ZBTB10, ZBTB14, ZBTB17, ZBTB21, ZBTB26, ZBTB32, ZBTB33, ZBTB35, ZBTB37, ZBTB39, ZBTB44, ZBTB46, ZBTB47, ZBTB6, ZBTB8A, ZBTB8B, ZC2HC1C, ZC3H13, ZC3H14, ZC3H18,
ZCCHC13, ZCCHC14, ZCCHC17, ZCCHC4, ZCCHC8, ZCWPW1, ZDHHC13, ZDHHC17, ZDHHC19, ZDHHC20, ZDHHC21, ZDHHC23, ZDHHC3, ZDHHC4, ZER1, ZFAND4, ZFP28, ZFP41, ZFP42, ZFP69, ZFP90, ZFP91, ZFPM2, ZFR, ZFX,
ZFY, ZFYVE27, ZFYVE9, ZGLP1, ZGRF1, ZHX3, ZKSCAN3, ZKSCAN8, ZMAT2, ZMPSTE24, ZMYM2, ZMYM6, ZMYND10, ZMYND12, ZMYND15, ZMYND19, ZMYND8, ZNF10, ZNF100, ZNF106, ZNF107, ZNF133, ZNF135, ZNF140, ZNF160,
ZNF165, ZNF169, ZNF177, ZNF18, ZNF181, ZNF182, ZNF184, ZNF19, ZNF202, ZNF207, ZNF219, ZNF221, ZNF223, ZNF225, ZNF227, ZNF230, ZNF233, ZNF24, ZNF25, ZNF254, ZNF257, ZNF264, ZNF266, ZNF267, ZNF275,
ZNF280C, ZNF284, ZNF300, ZNF302, ZNF318, ZNF324B, ZNF326, ZNF329, ZNF331, ZNF333, ZNF334, ZNF345, ZNF346, ZNF347, ZNF383, ZNF384, ZNF385A, ZNF385B, ZNF395, ZNF398, ZNF415, ZNF419, ZNF420, ZNF431, ZNF433,
ZNF436, ZNF439, ZNF443, ZNF451, ZNF454, ZNF473, ZNF474, ZNF479, ZNF480, ZNF487, ZNF490, ZNF501, ZNF502, ZNF507, ZNF510, ZNF511, ZNF512, ZNF512B, ZNF513, ZNF518B, ZNF532, ZNF541, ZNF543, ZNF546, ZNF547,
ZNF548, ZNF550, ZNF551, ZNF552, ZNF555, ZNF564, ZNF565, ZNF567, ZNF568, ZNF571, ZNF575, ZNF577, ZNF580, ZNF586, ZNF595, ZNF596, ZNF599, ZNF606, ZNF607, ZNF608, ZNF610, ZNF611, ZNF618, ZNF626, ZNF638,
ZNF652, ZNF653, ZNF658, ZNF667, ZNF672, ZNF676, ZNF677, ZNF678, ZNF679, ZNF680, ZNF683, ZNF687, ZNF688, ZNF692, ZNF700, ZNF701, ZNF704, ZNF705A, ZNF705B, ZNF709, ZNF711, ZNF714, ZNF724, ZNF726, ZNF730,
ZNF732, ZNF736, ZNF738, ZNF746, ZNF77, ZNF772, ZNF776, ZNF782, ZNF785, ZNF8, ZNF814, ZNF816, ZNF829, ZNF839, ZNF84, ZNF841, ZNF846, ZNF879, ZNF92, ZNF93, ZNG1E, ZNHIT3, ZNHIT6, ZNRF1, ZNRF4,
ZPBP, ZPBP2, ZPLD1, ZRANB1, ZRANB3, ZSCAN2, ZSCAN21, ZSCAN29, ZSCAN31, ZSCAN5A, ZSWIM2, ZSWIM3, ZWILCH, ZXDC
